Disease: Peritoneal dissemination
Species: Homo sapiens
Database: DisGeNET, all sources
UMLS: C4087504
Class: Neoplastic Process

Score below 0.1, mostly text-mined (170):
CEACAM5, VEGFA, CD44, SERPINE1, HIF1A, NEK2, PLAU, AMBP, BIK, CEACAM3, CEACAM7, CCN2, DPP4, ERBB2, F2RL2, FASN, HGF, IL10, MET, MMP9, MUC2, NME1, DDR2, PGK1, PLG,
PSG2, S100A4, TP53, TWIST1, PARD3, MACC1, AGTR1, ANXA2, APBA2, BAX, CEACAM1, CALR, CASP8, CD36, CD68, CDA, CDKN2A, CDKN3, CEBPB, MAP3K8, CSF2, DDC, DSG2, EGF, EPAS1,
ETS1, FGFR1, FGFR4, FN1, GPC3, GNRHR, ICAM2, IGF1R, IGF2, CCN1, IL2, IL6, IDO1, ITGA2, ITGA5, ITGB1, ITPR3, KDR, KRAS, LEP, LGALS4, LPA, MMP1, MMP7, MMP14,
MSR1, MT-CO2, MUC1, PAEP, SERPINB2, PLOD2, MAP2K7, KLK7, HTRA1, PSPH, PTEN, PTPN6, SELP, ST3GAL1, SLPI, STAT3, ZEB1, TGFB1, TIMP1, TP53BP2, VIM, CXCR4, NR0B2, TNFSF10, SPHK1,
IL33R, IL32, CD163, APOBEC3B, ZEB2, ARL4C, TRIM28, MSLN, KAT5, IGF2BP3, SMR3B, FERMT2, KIF2C, PTP4A3, ECD, KDM6B, CADM1, NOC2L, DKK3, SETD2, CD274, POLE3, KRT20, BPNT2, RCBTB1,
IMP3, SLC39A4, ST6GALNAC1, GSDMB, TEX11, ACKR3, CBX8, ARAP3, DCLRE1C, CDCP1, VASH2, EHMT1, COL18A1, EGFL8, KIF18A, REG4, SPPL2A, TNS4, IL33, WDR20, MTDH, MUC16, SFXN1, CTHRC1, SIRPA,
GOLGA6A, LIAT1, MIR125A, MIR139, MIR199A1, MIR199A2, MIR200B, MIR21, MIR25, MIR99A, HPC3, MIR338, MIR409, RUMY2, RUMY1, HOTAIR, MIR1225, MIR4270, H3P11, H3P10
